Oligodendroglioma
Homo sapiens, miEAA, MNDR precursor

microRNAs (550):
hsa-let-7a-1, hsa-let-7a-2, hsa-let-7a-3, hsa-let-7b, hsa-let-7c, hsa-let-7d, hsa-let-7e, hsa-let-7f-1, hsa-let-7f-2, hsa-let-7g, hsa-let-7i, hsa-mir-1-1, hsa-mir-1-2, hsa-mir-100, hsa-mir-101-1, hsa-mir-101-2, hsa-mir-103a-1, hsa-mir-103a-2, hsa-mir-103b-1, hsa-mir-103b-2, hsa-mir-105-1, hsa-mir-105-2, hsa-mir-106a, hsa-mir-106b, hsa-mir-107,
hsa-mir-10a, hsa-mir-10b, hsa-mir-1179, hsa-mir-1180, hsa-mir-1181, hsa-mir-1183, hsa-mir-1184-1, hsa-mir-1202, hsa-mir-1207, hsa-mir-122, hsa-mir-1224, hsa-mir-1227, hsa-mir-1228, hsa-mir-1229, hsa-mir-1231, hsa-mir-1233-1, hsa-mir-1233-2, hsa-mir-1234, hsa-mir-1236, hsa-mir-124-1, hsa-mir-124-2, hsa-mir-124-3, hsa-mir-1245a, hsa-mir-1245b, hsa-mir-1246,
hsa-mir-1247, hsa-mir-1249, hsa-mir-1256, hsa-mir-1258, hsa-mir-125a, hsa-mir-125b-1, hsa-mir-125b-2, hsa-mir-126, hsa-mir-1260a, hsa-mir-1266, hsa-mir-127, hsa-mir-1271, hsa-mir-1273c, hsa-mir-1275, hsa-mir-128-1, hsa-mir-128-2, hsa-mir-1285-1, hsa-mir-1285-2, hsa-mir-1286, hsa-mir-1287, hsa-mir-129-1, hsa-mir-129-2, hsa-mir-1290, hsa-mir-1293, hsa-mir-1296,
hsa-mir-1297, hsa-mir-1299, hsa-mir-1301, hsa-mir-1302-1, hsa-mir-1302-2, hsa-mir-1302-3, hsa-mir-1302-4, hsa-mir-1302-5, hsa-mir-1302-6, hsa-mir-1302-7, hsa-mir-1302-8, hsa-mir-1303, hsa-mir-1305, hsa-mir-130a, hsa-mir-130b, hsa-mir-132, hsa-mir-1322, hsa-mir-1323, hsa-mir-133a-1, hsa-mir-133a-2, hsa-mir-133b, hsa-mir-134, hsa-mir-135a-1, hsa-mir-135a-2, hsa-mir-135b,
hsa-mir-136, hsa-mir-137, hsa-mir-138-1, hsa-mir-138-2, hsa-mir-139, hsa-mir-140, hsa-mir-141, hsa-mir-142, hsa-mir-143, hsa-mir-144, hsa-mir-145, hsa-mir-1469, hsa-mir-146a, hsa-mir-146b, hsa-mir-1471, hsa-mir-147a, hsa-mir-147b, hsa-mir-148a, hsa-mir-148b, hsa-mir-149, hsa-mir-150, hsa-mir-151a, hsa-mir-151b, hsa-mir-152, hsa-mir-153-1,
hsa-mir-153-2, hsa-mir-154, hsa-mir-155, hsa-mir-15a, hsa-mir-15b, hsa-mir-16-1, hsa-mir-16-2, hsa-mir-17, hsa-mir-181a-1, hsa-mir-181a-2, hsa-mir-181b-1, hsa-mir-181b-2, hsa-mir-181c, hsa-mir-181d, hsa-mir-182, hsa-mir-1827, hsa-mir-183, hsa-mir-185, hsa-mir-186, hsa-mir-187, hsa-mir-188, hsa-mir-18a, hsa-mir-18b, hsa-mir-1909, hsa-mir-190a,
hsa-mir-190b, hsa-mir-191, hsa-mir-1915, hsa-mir-192, hsa-mir-193a, hsa-mir-193b, hsa-mir-194-1, hsa-mir-194-2, hsa-mir-195, hsa-mir-196a-1, hsa-mir-196a-2, hsa-mir-196b, hsa-mir-197, hsa-mir-1972-1, hsa-mir-198, hsa-mir-199a-1, hsa-mir-199a-2, hsa-mir-199b, hsa-mir-19a, hsa-mir-19b-1, hsa-mir-19b-2, hsa-mir-200a, hsa-mir-200b, hsa-mir-200c, hsa-mir-202,
hsa-mir-203a, hsa-mir-204, hsa-mir-205, hsa-mir-208a, hsa-mir-208b, hsa-mir-20a, hsa-mir-20b, hsa-mir-21, hsa-mir-210, hsa-mir-211, hsa-mir-2110, hsa-mir-212, hsa-mir-214, hsa-mir-215, hsa-mir-216a, hsa-mir-216b, hsa-mir-217, hsa-mir-218-1, hsa-mir-218-2, hsa-mir-22, hsa-mir-221, hsa-mir-222, hsa-mir-223, hsa-mir-224, hsa-mir-2355,
hsa-mir-23a, hsa-mir-23b, hsa-mir-24-1, hsa-mir-24-2, hsa-mir-25, hsa-mir-26a-1, hsa-mir-26a-2, hsa-mir-26b, hsa-mir-27a, hsa-mir-27b, hsa-mir-28, hsa-mir-2861, hsa-mir-296, hsa-mir-297, hsa-mir-298, hsa-mir-299, hsa-mir-29a, hsa-mir-29b-1, hsa-mir-29b-2, hsa-mir-29c, hsa-mir-300, hsa-mir-301a, hsa-mir-301b, hsa-mir-302a, hsa-mir-302b,
hsa-mir-302c, hsa-mir-302d, hsa-mir-302e, hsa-mir-302f, hsa-mir-30a, hsa-mir-30b, hsa-mir-30c-1, hsa-mir-30c-2, hsa-mir-30d, hsa-mir-30e, hsa-mir-31, hsa-mir-3130-1, hsa-mir-3130-2, hsa-mir-3148, hsa-mir-3151, hsa-mir-3163, hsa-mir-3179-1, hsa-mir-3179-2, hsa-mir-3179-3, hsa-mir-3186, hsa-mir-3196, hsa-mir-32, hsa-mir-320a, hsa-mir-320b-1, hsa-mir-320b-2,
hsa-mir-320c-1, hsa-mir-320c-2, hsa-mir-320d-1, hsa-mir-320d-2, hsa-mir-320e, hsa-mir-323a, hsa-mir-323b, hsa-mir-324, hsa-mir-325, hsa-mir-326, hsa-mir-328, hsa-mir-329-1, hsa-mir-329-2, hsa-mir-330, hsa-mir-331, hsa-mir-335, hsa-mir-337, hsa-mir-338, hsa-mir-339, hsa-mir-33a, hsa-mir-33b, hsa-mir-340, hsa-mir-342, hsa-mir-345, hsa-mir-346,
hsa-mir-34a, hsa-mir-34b, hsa-mir-34c, hsa-mir-361, hsa-mir-362, hsa-mir-363, hsa-mir-365a, hsa-mir-365b, hsa-mir-367, hsa-mir-369, hsa-mir-370, hsa-mir-371a, hsa-mir-372, hsa-mir-373, hsa-mir-374a, hsa-mir-374b, hsa-mir-375, hsa-mir-376a-1, hsa-mir-376a-2, hsa-mir-376b, hsa-mir-376c, hsa-mir-377, hsa-mir-378a, hsa-mir-378b, hsa-mir-378c,
hsa-mir-378d-1, hsa-mir-378d-2, hsa-mir-378e, hsa-mir-378f, hsa-mir-378g, hsa-mir-378h, hsa-mir-378i, hsa-mir-379, hsa-mir-381, hsa-mir-382, hsa-mir-383, hsa-mir-384, hsa-mir-3940, hsa-mir-409, hsa-mir-410, hsa-mir-411, hsa-mir-421, hsa-mir-422a, hsa-mir-423, hsa-mir-424, hsa-mir-425, hsa-mir-4257, hsa-mir-429, hsa-mir-4306, hsa-mir-431,
hsa-mir-432, hsa-mir-433, hsa-mir-448, hsa-mir-449a, hsa-mir-449b, hsa-mir-449c, hsa-mir-450a-1, hsa-mir-450a-2, hsa-mir-450b, hsa-mir-451a, hsa-mir-451b, hsa-mir-452, hsa-mir-454, hsa-mir-455, hsa-mir-483, hsa-mir-484, hsa-mir-485, hsa-mir-486-1, hsa-mir-487a, hsa-mir-487b, hsa-mir-488, hsa-mir-489, hsa-mir-490, hsa-mir-491, hsa-mir-492,
hsa-mir-493, hsa-mir-494, hsa-mir-495, hsa-mir-497, hsa-mir-498, hsa-mir-499a, hsa-mir-499b, hsa-mir-500a, hsa-mir-500b, hsa-mir-501, hsa-mir-502, hsa-mir-503, hsa-mir-504, hsa-mir-505, hsa-mir-506, hsa-mir-507, hsa-mir-508, hsa-mir-509-1, hsa-mir-509-2, hsa-mir-509-3, hsa-mir-510, hsa-mir-511, hsa-mir-512-1, hsa-mir-512-2, hsa-mir-513a-1,
hsa-mir-513a-2, hsa-mir-513b, hsa-mir-513c, hsa-mir-514a-1, hsa-mir-514a-2, hsa-mir-514a-3, hsa-mir-515-1, hsa-mir-515-2, hsa-mir-516a-1, hsa-mir-516a-2, hsa-mir-516b-1, hsa-mir-516b-2, hsa-mir-517a, hsa-mir-517c, hsa-mir-518a-1, hsa-mir-518a-2, hsa-mir-518b, hsa-mir-518c, hsa-mir-518e, hsa-mir-518f, hsa-mir-519a-1, hsa-mir-519a-2, hsa-mir-519b, hsa-mir-519c, hsa-mir-519d,
hsa-mir-519e, hsa-mir-520a, hsa-mir-520b, hsa-mir-520c, hsa-mir-520d, hsa-mir-520e, hsa-mir-520f, hsa-mir-520g, hsa-mir-520h, hsa-mir-521-1, hsa-mir-521-2, hsa-mir-522, hsa-mir-523, hsa-mir-524, hsa-mir-525, hsa-mir-526a-1, hsa-mir-526a-2, hsa-mir-526b, hsa-mir-527, hsa-mir-532, hsa-mir-539, hsa-mir-542, hsa-mir-544a, hsa-mir-544b, hsa-mir-545,
hsa-mir-548a-1, hsa-mir-548a-2, hsa-mir-548a-3, hsa-mir-548b, hsa-mir-548c, hsa-mir-548d-1, hsa-mir-548d-2, hsa-mir-550a-1, hsa-mir-550a-2, hsa-mir-550a-3, hsa-mir-550b-1, hsa-mir-550b-2, hsa-mir-551a, hsa-mir-552, hsa-mir-557, hsa-mir-561, hsa-mir-564, hsa-mir-567, hsa-mir-569, hsa-mir-570, hsa-mir-571, hsa-mir-572, hsa-mir-574, hsa-mir-575, hsa-mir-577,
hsa-mir-582, hsa-mir-583, hsa-mir-584, hsa-mir-589, hsa-mir-590, hsa-mir-591, hsa-mir-592, hsa-mir-593, hsa-mir-595, hsa-mir-596, hsa-mir-598, hsa-mir-599, hsa-mir-600, hsa-mir-601, hsa-mir-602, hsa-mir-603, hsa-mir-605, hsa-mir-608, hsa-mir-610, hsa-mir-611, hsa-mir-612, hsa-mir-614, hsa-mir-615, hsa-mir-616, hsa-mir-617,
hsa-mir-619, hsa-mir-621, hsa-mir-622, hsa-mir-624, hsa-mir-625, hsa-mir-627, hsa-mir-628, hsa-mir-629, hsa-mir-630, hsa-mir-632, hsa-mir-633, hsa-mir-635, hsa-mir-636, hsa-mir-637, hsa-mir-638, hsa-mir-640, hsa-mir-641, hsa-mir-642a, hsa-mir-642b, hsa-mir-646, hsa-mir-647, hsa-mir-648, hsa-mir-650, hsa-mir-652, hsa-mir-654,
hsa-mir-655, hsa-mir-657, hsa-mir-658, hsa-mir-659, hsa-mir-660, hsa-mir-661, hsa-mir-662, hsa-mir-663a, hsa-mir-663b, hsa-mir-664a, hsa-mir-668, hsa-mir-671, hsa-mir-675, hsa-mir-7-1, hsa-mir-7-2, hsa-mir-7-3, hsa-mir-708, hsa-mir-711, hsa-mir-718, hsa-mir-744, hsa-mir-758, hsa-mir-760, hsa-mir-765, hsa-mir-766, hsa-mir-767,
hsa-mir-769, hsa-mir-873, hsa-mir-874, hsa-mir-885, hsa-mir-9-1, hsa-mir-9-2, hsa-mir-9-3, hsa-mir-922, hsa-mir-92a-1, hsa-mir-92a-2, hsa-mir-92b, hsa-mir-93, hsa-mir-933, hsa-mir-935, hsa-mir-938, hsa-mir-941-1, hsa-mir-941-3, hsa-mir-941-4, hsa-mir-942, hsa-mir-944, hsa-mir-95, hsa-mir-96, hsa-mir-98, hsa-mir-99a, hsa-mir-99b
